Organism: Homo sapiens
Source: GeneSigDB
Tissue: Lymphoma
Study organism: Human
Platform: Custom cDNA Array
Source paper: PMID 18416826, Table21

Genes (11):
- HJURP (Holliday junction recognition protein)
- AURKB (aurora kinase B)
- MKI67 (marker of proliferation Ki-67)
- KIF23 (kinesin family member 23)
- UHRF1 (ubiquitin like with PHD and ring finger domains 1)
- PIF1 (PIF1 5'-to-3' DNA helicase)
- CENPF (centromere protein F)
- BIRC5 (baculoviral IAP repeat containing 5)
- BUB1 (BUB1 mitotic checkpoint serine/threonine kinase)
- ASPM (assembly factor for spindle microtubules)
- CDK1 (cyclin dependent kinase 1)

Signature: Lymphoma_Blenk08_16genes
Table 2: Most significant genes separating good (s) and bad (b) prognosis The most significant differentially expressed genes regarding good or bad prognosis determined with a moderate t-test. P-values were
